Organism: Danio rerio
Source: Alliance of Genome Resources curated wild-type expression
Aspect: zebrafish anatomy

Genes expressed here (5):
- gfod2 (Gfo/Idh/MocA-like oxidoreductase domain containing 2): (Adult, RNA in situ) PMID:32197942
- valopb (vertebrate ancient long opsin b): (Adult, RNA in situ) PMID:25043553
- gfod1 (Gfo/Idh/MocA-like oxidoreductase domain containing 1): (Adult, RNA in situ) PMID:32197942
- trh (thyrotropin-releasing hormone): (Adult, RNA in situ) PMID:25043553
- slc2a3a (solute carrier family 2 member 3a): (Adult, RNA in situ) PMID:31507372

Structure: nucleus Edinger-Westphal
Identifier: ZFA:0000244
Synonyms: Edinger-Westphal nucleus
Parent terms: is a tegmental nucleus; part of tegmentum
